GO term: CUG codon-amino acid adaptor activity
Species: Candida albicans SC5314
Database: Gene Ontology annotations
Description: A triplet codon-amino acid adaptor activity that recognizes a CUG codon.
Identifier: GO:0033420
Synonyms: CTG codon-amino acid adaptor activity
Parent terms: is a triplet codon-amino acid adaptor activity
Aspect: molecular function
Evidence codes: IDA direct assay; ISM sequence model; ISS sequence or structural similarity

Genes annotated directly (1):
- tS(CAG)1 (tRNA-Ser): enables, IDA PMID:8371978; IDA PMID:8441644; IDA PMID:21825144; ISM PMID:9023104; 1 more
